Organism: Homo sapiens
Source: miEAA, miRPathDB GO Biological process mature

microRNAs (56):
- hsa-miR-34a-5p
- hsa-miR-214-3p
- hsa-miR-101-3p
- hsa-miR-199a-5p
- hsa-miR-222-3p
- hsa-miR-133b
- hsa-miR-155-5p
- hsa-miR-29b-3p
- hsa-miR-548z
- hsa-miR-548h-3p
- hsa-miR-206
- hsa-miR-205-5p
- hsa-miR-196b-5p
- hsa-miR-524-5p
- hsa-let-7g-3p
- hsa-miR-27a-3p
- hsa-miR-182-5p
- hsa-miR-548d-3p
- hsa-miR-126-3p
- hsa-miR-204-5p
- hsa-miR-92a-1-5p
- hsa-miR-1181
- hsa-miR-152-3p
- hsa-miR-200b-3p
- hsa-miR-448
- hsa-miR-9-5p
- hsa-miR-9-3p
- hsa-miR-153-3p
- hsa-miR-96-5p
- hsa-miR-181a-5p
- hsa-miR-518c-3p
- hsa-miR-335-5p
- hsa-miR-143-3p
- hsa-miR-138-5p
- hsa-miR-148a-3p
- hsa-miR-221-3p
- hsa-miR-125b-5p
- hsa-miR-494-3p
- hsa-miR-203a-3p
- hsa-miR-378a-3p
- hsa-miR-200c-3p
- hsa-miR-548ac
- hsa-miR-144-3p
- hsa-miR-135a-5p
- hsa-miR-3195
- hsa-miR-548bb-3p
- hsa-miR-215-5p
- hsa-miR-200a-3p
- hsa-miR-29a-3p
- hsa-miR-451a
- hsa-miR-488-5p
- hsa-miR-22-3p
- hsa-miR-21-5p
- hsa-miR-18a-5p
- hsa-let-7a-2-3p
- hsa-miR-429

microRNA set: reproductive process
